Organism: Homo sapiens
Source: Harmonizome dataset ENCODE Transcription Factor Targets (part 2 of 4)
Set type: transcription factor
Association: target gene-transcription factor associations by binding of transcription factor near transcription start site of gene
Measurement: transcription factor DNA-binding by ChIP-seq

Genes, continued:
DUS3L, DUS4L, DUSP1, DUSP10, DUSP11, DUSP12, DUSP13B, DUSP14, DUSP15, DUSP16, DUSP18, DUSP19, DUSP2, DUSP21, DUSP22, DUSP23, DUSP3, DUSP4, DUSP5, DUSP6, DUSP7, DUT, DVL2, DYM, DYNC1H1,
DYNC1I2, DYNC1LI1, DYNC1LI2, DYNC2H1, DYNLL1, DYNLRB1, DYNLT1, DYNLT2, DYNLT2B, DYNLT3, DYRK1A, DYRK1B, DYRK2, DYRK3, DZIP1, DZIP1L, DZIP3, E2F2, E2F3, E2F5, E2F6, E2F7, EAF1, EAF2, EAPP,
EARS2, EBAG9, EBF1, EBF2, EBPL, ECD, ECE2, ECEL1P2, ECHDC1, ECHDC2, ECI1, ECI2, ECM2, ECPAS, ECRG4, ECSIT, ECT2L, EDC3, EDC4, EDEM1, EDEM2, EDEM3, EDIL3, EDN1, EDN2,
EDNRA, EDRF1, EEA1, EED, EEF1A1, EEF1A2, EEF1AKMT1, EEF1AKMT2, EEF1AKMT3, EEF1B2, EEF1D, EEF1E1, EEF1E1-BLOC1S5, EEF1G, EEF2, EEF2K, EEFSEC, EEIG1, EEIG2, EEPD1, EFCAB10, EFCAB11, EFCAB12, EFCAB13, EFCAB14,
EFCAB7, EFEMP1, EFEMP2, EFHB, EFHC1, EFHC2, EFHD1, EFNA3, EFNA5, EFNB1, EFNB2, EFNB3, EFR3A, EFR3B, EFTUD2, EGF, EGFEM1P, EGFLAM, EGFR, EGLN2, EGLN3, EGR1, EGR2, EGR3, EHBP1,
EHD1, EHD3, EHD4, EHHADH, EHMT1, EI24, EID1, EID2, EID2B, EID3, EIF1, EIF1AD, EIF1AY, EIF1B, EIF2A, EIF2AK1, EIF2AK3, EIF2AK4, EIF2B1, EIF2B2, EIF2B3, EIF2B4, EIF2B5, EIF2D, EIF2S1,
EIF2S2, EIF2S3, EIF3A, EIF3B, EIF3D, EIF3E, EIF3F, EIF3G, EIF3H, EIF3I, EIF3J, EIF3K, EIF3L, EIF3M, EIF4A1, EIF4A2, EIF4A3, EIF4B, EIF4E, EIF4E1B, EIF4E2, EIF4E3, EIF4EBP1, EIF4EBP3, EIF4ENIF1,
EIF4G2, EIF4G3, EIF5, EIF5A, EIF5A2, EIF5B, ELAC1, ELAPOR1, ELAPOR2, ELAVL2, ELAVL3, ELAVL4, ELF1, ELF4, ELF5, ELFN2, ELK1, ELK4, ELL, ELL2, ELL3, ELMO1, ELMO2, ELMO3, ELMOD1,
ELMOD2, ELMOD3, ELN, ELOC, ELOF1, ELOVL1, ELOVL2, ELOVL3, ELOVL5, ELOVL6, ELOVL7, ELP1, ELP2, ELP3, ELP4, ELP5, ELP6, EMB, EMBP1, EMC1, EMC2, EMC3, EMC4, EMC6, EMC7,
EMC8, EMD, EME2, EMG1, EMILIN2, EML2, EML3, EML4, EML5, EML6, EMSY, EMX2, EMX2OS, ENAH, ENC1, ENDOD1, ENDOG, ENDOV, ENHO, ENKUR, ENO1, ENO1-AS1, ENO4, ENOSF1, ENOX1,
ENOX2, ENPP1, ENPP2, ENSA, ENTPD3, ENTPD3-AS1, ENTPD4, ENTPD5, ENTPD6, ENTPD7, ENTR1, ENTREP1, ENTREP2, ENY2, EOGT, EOLA1, EOLA2, EOMES, EP300, EP400P1, EPAS1, EPB41, EPB41L2, EPB41L3, EPB41L4A,
EPB41L4A-AS1, EPB41L4B, EPB41L5, EPC1, EPCAM, EPCIP-AS1, EPDR1, EPG5, EPHA1, EPHA10, EPHA3, EPHA4, EPHA5, EPHA6, EPHA7, EPHB1, EPHB2, EPHB4, EPHB6, EPHX1, EPHX2, EPHX3, EPHX4, EPM2A, EPM2AIP1,
EPOR, EPPIN, EPPIN-WFDC6, EPPK1, EPRS1, EPS15, EPS15L1, EPS8, EPS8L2, EPSTI1, EPX, ERAL1, ERAP1, ERAS, ERBB2, ERBB3, ERBB4, ERBIN, ERC1, ERCC1, ERCC3, ERCC4, ERCC5, ERCC6, ERCC6L,
ERCC6L2, ERCC6L2-AS1, ERCC8, EREG, ERF, ERG, ERG28, ERGIC1, ERGIC2, ERGIC3, ERH, ERI1, ERI2, ERI3, ERICH5, ERICH6, ERICH6B, ERLIN1, ERLIN2, ERMAP, ERMARD, ERMN, ERMP1, ERN1, ERO1A,
ERO1B, ERP29, ERP44, ERRFI1, ESAM, ESCO1, ESCO2, ESD, ESF1, ESPL1, ESPN, ESPNL, ESPNP, ESR2, ESRG, ESRP1, ESRP2, ESRRA, ESRRG, ESX1, ESYT1, ESYT2, ETF1, ETFA, ETFB,
ETFDH, ETFRF1, ETNK1, ETNPPL, ETS1, ETS2, ETV1, ETV3, ETV4, ETV5, ETV7, EVA1B, EVA1C, EVC2, EVI5, EVL, EWSR1, EXD1, EXD2, EXD3, EXO1, EXO5, EXOC2, EXOC3L2, EXOC4,
EXOC5, EXOC6B, EXOC7, EXOC8, EXOSC1, EXOSC10, EXOSC2, EXOSC3, EXOSC6, EXOSC7, EXOSC8, EXOSC9, EXPH5, EXT1, EXT2, EXTL1, EXTL2, EYA1, EYA3, EYA4, EZH1, EZH2, F10, F11, F11R,
F2R, F2RL1, F2RL3, F3, F5, FA2H, FAABTP, FAAP100, FABP3, FABP5, FABP5P3, FABP7, FADS1, FADS2, FADS6, FAF1, FAF2, FAH, FAHD1, FAIM, FAIM2, FAM107A, FAM110A, FAM110B, FAM110C,
FAM111A, FAM114A1, FAM114A2, FAM117A, FAM117B, FAM120A, FAM120A2P, FAM120B, FAM120C, FAM124A, FAM131A, FAM133A, FAM133B, FAM135A, FAM13A, FAM13B, FAM13C, FAM149B1, FAM151B, FAM161A, FAM161B, FAM162A, FAM162B, FAM167B, FAM168A,
FAM168B, FAM169A, FAM171A1, FAM171B, FAM174B, FAM177A1, FAM177B, FAM184B, FAM193B, FAM199X, FAM201A, FAM20A, FAM20B, FAM216A, FAM217A, FAM217B, FAM218A, FAM219A, FAM220A, FAM221A, FAM222B, FAM227B, FAM229B, FAM234A, FAM241A,
FAM24B, FAM24B-CUZD1, FAM32A, FAM3A, FAM3B, FAM3C, FAM43A, FAM47E, FAM47E-STBD1, FAM50B, FAM53A, FAM76A, FAM76B, FAM78A, FAM78B, FAM81A, FAM89A, FAM89B, FAM8A1, FAM91A1, FAN1, FANCA, FANCB, FANCD2, FANCF,
FANCG, FANCI, FANCL, FANCM, FANK1, FARS2, FAS, FAS-AS1, FASTKD1, FASTKD2, FASTKD3, FASTKD4, FASTKD5, FAT4, FAU, FAXC, FAXDC2, FBF1, FBL, FBLIM1, FBLL1, FBLN2, FBLN5, FBN1, FBN2,
FBN3, FBP1, FBRS, FBXL12, FBXL13, FBXL14, FBXL15, FBXL17, FBXL19, FBXL19-AS1, FBXL3, FBXL4, FBXL5, FBXL6, FBXL7, FBXL9P, FBXO11, FBXO15, FBXO16, FBXO17, FBXO21, FBXO22, FBXO24, FBXO27, FBXO28,
FBXO3, FBXO30, FBXO31, FBXO32, FBXO33, FBXO34, FBXO36, FBXO38, FBXO4, FBXO40, FBXO42, FBXO45, FBXO46, FBXO47, FBXO48, FBXO5, FBXO6, FBXO7, FBXO8, FBXO9, FBXW10, FBXW10B, FBXW11, FBXW2, FBXW4,
FBXW7, FBXW8, FCF1, FCGR2A, FCHO2, FCHSD2, FCRLB, FCSK, FDFT1, FDPS, FDX1, FDX2, FDXACB1, FECH, FEM1A, FEM1B, FEM1C, FEN1, FER, FERD3L, FERMT1, FERMT3, FES, FEZ1, FEZ2,
FEZF1, FEZF2, FFAR1, FFAR4, FGD1, FGD3, FGD4, FGD6, FGF10, FGF11, FGF14, FGF14-IT1, FGF19, FGF2, FGF20, FGF22, FGF5, FGF6, FGF8, FGF9, FGFBP2, FGFBP3, FGFR1OP2, FGFR2, FGFR3,
FGFR4, FGGY, FGR, FH, FHIP1A, FHIP1B, FHIP2A, FHIT, FHOD1, FIBCD1, FIBP, FIG4, FIGLA, FIGN, FIGNL1, FIMP1, FIP1L1, FIRRM, FIS1, FITM2, FJX1, FKBP10, FKBP11, FKBP14, FKBP15,
FKBP1A, FKBP1A-SDCBP2, FKBP2, FKBP3, FKBP4, FKBP5, FKBP7, FKBP9, FKBPL, FKTN, FLI1, FLII, FLJ12825, FLJ13224, FLJ16779, FLJ21408, FLJ33534, FLJ36000, FLJ36777, FLJ37035, FLJ42351, FLJ44511, FLJ44635, FLJ45079, FLJ45513,
FLNB, FLNC, FLOT2, FLRT2, FLRT3, FLT3, FLVCR1, FLVCR1-DT, FLVCR2, FLYWCH1, FLYWCH2, FMC1, FMN1, FMN2, FMNL1, FMNL2, FMO4, FMOD, FMR1, FN1, FNBP1, FNBP1L, FNBP4, FNDC1, FNDC11,
FNDC3A, FNDC3B, FNDC4, FNDC8, FNIP1, FNIP2, FNTA, FNTB, FOS, FOSB, FOSL1, FOXA1, FOXA3, FOXB1, FOXD1, FOXD2, FOXE1, FOXE3, FOXG1, FOXH1, FOXI2, FOXJ2, FOXJ3, FOXK2, FOXL2,
FOXL2NB, FOXM1, FOXN2, FOXN3, FOXN4, FOXO1, FOXO3, FOXP2, FOXP3, FOXP4, FOXQ1, FOXRED2, FPGT, FPGT-TNNI3K, FRA10AC1, FRAS1, FRAT1, FRAT2, FREM1, FREM3, FRG1, FRG1BP, FRMD3, FRMD5, FRMD6-AS1,
FRMD7, FRMPD4, FRRS1, FRRS1L, FRS2, FRS3, FRY, FRYL, FRZB, FSAF1, FSCN1, FSCN3, FSD1, FSIP2, FST, FSTL1, FSTL3, FSTL4, FSTL5, FTCDNL1, FTH1, FTL, FTO, FTSJ3, FTX,
FUBP1, FUBP3, FUCA1, FUCA2, FUS, FUT2, FUT2BP, FUT8, FUT9, FUZ, FXN, FXR1, FXR2, FXYD3, FXYD5, FXYD6, FXYD6-FXYD2, FXYD7, FYB2, FYRD1, FYTTD1, FZD1, FZD10, FZD2, FZD3,
FZD4, FZD5, FZD6, FZD9, G0S2, G2E3, G3BP1, G3BP2, G6PC3, GAB1, GAB2, GAB3, GABARAP, GABARAPL1, GABARAPL2, GABBR2, GABPA, GABPB1, GABPB1-IT1, GABPB2, GABRA1, GABRA4, GABRA5, GABRB1, GABRB2,
GABRB3, GABRE, GABRG1, GABRG2, GABRG3, GABRP, GABRQ, GABRR1, GAD2, GADD45A, GADD45B, GADD45GIP1, GADL1, GAK, GAL, GAL3ST4, GALC, GALK1, GALK2, GALM, GALNS, GALNT11, GALNT13, GALNT14, GALNT18,
GALNT3, GALNT4, GALNT5, GALNT6, GALNT7, GALNT8, GALNT9, GALNTL6, GALR1, GALR3, GALT, GANAB, GANC, GAP43, GAPDH, GAPDHS, GAPVD1, GAR1, GAREM1, GARIN1A, GARNL3, GARS1, GART, GAS1, GAS2L1,
GAS2L3, GAS7, GASK1A, GASK1B, GATA1, GATA3, GATA6, GATAD1, GATAD2A, GATB, GATC, GATD1, GATD3, GATM, GBA1, GBA1LP, GBA2, GBE1, GBX1, GCA, GCAT, GCC1, GCC2, GCFC2, GCG,
GCH1, GCLM, GCM2, GCN1, GCNA, GCNT2, GCOM1, GCSH, GDAP1, GDAP1L1, GDAP2, GDE1, GDF15, GDF3, GDF9, GDI1, GDI2, GDNF, GDPD1, GDPD2, GDPD3, GDPGP1, GEM, GEMIN2, GEMIN4,
GEMIN5, GEMIN6, GEMIN7, GEMIN8, GEN1, GET3, GET4, GFER, GFI1, GFI1B, GFM1, GFM2, GFOD1, GFOD2, GFPT1, GFRA1, GFRA2, GFRA3, GGA1, GGA2, GGACT, GGCT, GGCX, GGH, GGN,
GGPS1, GGT7, GGTA1P, GHITM, GHR, GHRL, GHSR, GIGYF2, GIMAP5, GIN1, GINM1, GINS1, GINS3, GINS4, GIPC2, GIPC3, GIPR, GIT2, GJA1, GJA10, GJA3, GJB2, GJB3, GJC1, GJC3,
GJD2, GK, GK5, GKN2, GLA, GLB1, GLB1L2, GLB1L3, GLCCI1, GLCE, GLDC, GLDN, GLE1, GLG1, GLI1, GLIPR1L1, GLIPR1L2, GLIPR2, GLIS3, GLMN, GLMP, GLO1, GLOD4, GLP1R, GLRA1,
GLRA3, GLRB, GLRX, GLRX2, GLRX3, GLRX5, GLS, GLS2, GLT1D1, GLT8D1, GLT8D2, GLTP, GLTPD2, GLUD1, GLUL, GLYATL1, GLYCTK, GLYR1, GM2A, GMCL1, GMDS, GMEB1, GMEB2, GMFB, GMIP,
GMNN, GMPPB, GMPR2, GMPS, GNA14, GNAI1, GNAI3, GNAL, GNAO1-AS1, GNB1L, GNB2, GNB4, GNB5, GNG10, GNG11, GNG2, GNG3, GNG5, GNG8, GNL2, GNL3, GNL3L, GNLY, GNMT, GNPAT,
GNPDA1, GNPDA2, GNPNAT1, GNPTAB, GNRH2, GNRHR2, GNS, GOLGA1, GOLGA2, GOLGA3, GOLGA4, GOLGA5, GOLGA7, GOLGA8B, GOLGB1, GOLM1, GOLM2, GOLPH3, GOLPH3L, GOLT1B, GON4L, GON7, GOPC, GORAB, GORASP2,
GOSR1, GOT1, GOT2, GP1BA, GP5, GPALPP1, GPAM, GPAT3, GPAT4, GPATCH1, GPATCH11, GPATCH2, GPATCH2L, GPATCH3, GPATCH4, GPATCH8, GPBAR1, GPBP1, GPBP1L1, GPC3, GPC4, GPC5, GPC6, GPCPD1, GPD1,
GPD1L, GPD2, GPER1, GPHA2, GPHN, GPM6A, GPM6B, GPN1, GPN2, GPN3, GPNMB, GPR101, GPR107, GPR108, GPR12, GPR135, GPR137, GPR137B, GPR137C, GPR143, GPR146, GPR148, GPR149, GPR150, GPR151,
GPR155, GPR157, GPR158, GPR160, GPR161, GPR17, GPR176, GPR180, GPR183, GPR21, GPR25, GPR26, GPR27, GPR35, GPR37, GPR39, GPR4, GPR50, GPR6, GPR62, GPR63, GPR68, GPR75, GPR75-ASB3, GPR83,
GPR85, GPR88, GPRASP1, GPRASP2, GPRASP3, GPRC5A, GPRC5C, GPRC6A, GPRIN2, GPRIN3, GPS2, GPSM2, GPT2, GPX1, GPX3, GPX6, GPX7, GPX8, GRAMD1A, GRAMD1C, GRAMD2A, GRB14, GRB2, GREB1, GREB1L,
GREM2, GRHL1, GRHL2, GRHPR, GRIA1, GRIA2, GRIA4, GRID1, GRID2, GRIK1, GRIK1-AS1, GRIK2, GRIK5, GRIN1, GRIN2A, GRIN2D, GRIN3A, GRIP1, GRK3, GRK4, GRK6, GRM1, GRM2, GRM3, GRM4,
GRM7, GRM8, GRN, GRP, GRPEL1, GRPEL2, GRSF1, GRWD1, GSAP, GSC, GSDMD, GSDME, GSE1, GSK3A, GSK3B, GSN, GSPT1, GSPT2, GSR, GSS, GSTA4, GSTCD, GSTM3, GSTM4, GSTO1,
GSTO2, GSTP1, GSTT1, GSX2, GTF2A1, GTF2A2, GTF2B, GTF2E1, GTF2E2, GTF2F1, GTF2F2, GTF2H1, GTF2H3, GTF2H5, GTF2I, GTF3C2, GTF3C3, GTF3C4, GTF3C5, GTF3C6, GTPBP1, GTPBP10, GTPBP2, GTPBP3, GTPBP4,
GTPBP8, GTSE1, GTSE1-DT, GTSF1, GUCA1B, GUCD1, GUCY1A1, GUCY1A2, GUCY1B1, GUCY1B2, GUF1, GULP1, GUSB, GUSBP11, GUSBP5, GXYLT1, GXYLT2, GYG1, GYG2P1, GYPC, GYS1, GZMM, H1-0, H1-1, H1-10,
H1-10-AS1, H1-2, H1-3, H1-4, H1-5, H19, H2AC11, H2AC12, H2AC13, H2AC15, H2AC16, H2AC17, H2AC18, H2AC19, H2AC20, H2AC21, H2AC25, H2AC4, H2AC6, H2AC7, H2AC8, H2AJ, H2AX, H2AZ1, H2AZ2,
H2BC10, H2BC11, H2BC12, H2BC13, H2BC15, H2BC17, H2BC18, H2BC20P, H2BC21, H2BC26, H2BC4, H2BC5, H2BC6, H2BC7, H2BC8, H2BC9, H3-3A, H3-3B, H3C1, H3C10, H3C11, H3C12, H3C13, H3C2, H3C4,
H3C6, H3C7, H3C8, H3P6, H4C1, H4C11, H4C12, H4C13, H4C16, H4C2, H4C3, H4C4, H4C5, H4C6, H4C8, H4C9, HAAO, HABP4, HACD1, HACD2, HACD3, HACD4, HACE1, HACL1, HACL2,
HADH, HADHA, HADHB, HAGH, HAMP, HAND2, HAND2-AS1, HAPLN1, HAPLN3, HAPLN4, HAPSTR1, HAR1A, HAR1B, HARBI1, HARS1, HARS2, HAS2, HAS2-AS1, HAS3, HASPIN, HAT1, HAUS1, HAUS2, HAUS3, HAUS4,
HAUS6, HAUS8, HAX1, HBA1, HBBP1, HBEGF, HBM, HBP1, HBQ1, HBS1L, HBZ, HCAR1, HCFC1, HCFC2, HCG11, HCG18, HCG25, HCK, HCLS1, HCN1, HCN2, HCN3, HCN4, HCRT, HCRTR1,
HCST, HDAC1, HDAC10, HDAC2, HDAC6, HDAC8, HDAC9, HDDC2, HDDC3, HDGF, HDGFL3, HDHD2, HDHD3, HDHD5, HDIP1, HDLBP, HEATR1, HEATR3, HEATR5A, HEATR5B, HEATR6, HEBP1, HEBP2, HECA, HECTD1,
HECTD2, HECTD3, HECTD4, HECW1, HECW2, HELB, HELLS, HELQ, HELT, HELZ, HEMK1, HEMK2, HERC1, HERC3, HERC4, HERC5, HERC6, HERPUD1, HERPUD2, HES1, HES2, HES3, HES5, HES6, HES7,
HESX1, HEXA, HEXA-AS1, HEXB, HEXD, HEXIM1, HEXIM2, HEY1, HEY2, HFE, HFM1, HGC6.3, HGFAC, HGSNAT, HHAT, HHATL, HHEX, HIBADH, HIBCH, HIF1A, HIF1A-AS2, HIGD1A, HIGD2A, HIGD2B, HIKESHI,
HILPDA, HINFP, HINT1, HINT2, HINT3, HIP1, HIP1R, HIPK1, HIPK2, HIPK3, HIRA, HIVEP1, HIVEP2, HJURP, HK3, HKDC1, HLA-E, HLA-L, HLCS, HLTF, HLX, HM13, HMBOX1, HMCES, HMCN1,
HMG20A, HMG20B, HMGA1, HMGA2, HMGB1, HMGB3, HMGCL, HMGCLL1, HMGCR, HMGCS1, HMGN1, HMGN2, HMGN3, HMGN4, HMGN5, HMGXB3, HMGXB4, HMMR, HMOX1, HMOX2, HMX2, HMX3, HNF1B, HNRNPA0, HNRNPA1,
HNRNPA1L2, HNRNPA1P10, HNRNPA2B1, HNRNPH2, HNRNPH3, HNRNPK, HNRNPL, HNRNPLL, HNRNPM, HNRNPR, HNRNPU, HNRNPUL1, HNRNPUL2, HNRNPUL2-BSCL2, HOATZ, HOMER1, HOMER2, HOMER3, HOOK1, HOOK3, HOPX, HOXA10, HOXA10-HOXA9, HOXA11, HOXA2,
HOXA4, HOXB1, HOXB13, HOXB2, HOXB6, HOXB7, HOXB9, HOXC11, HOXC12, HOXC13, HOXC4, HOXC5, HOXC6, HOXC8, HOXC9, HOXD3, HOXD4, HP1BP3, HPCAL4, HPD, HPDL, HPF1, HPGD, HPN, HPS1,
HPS3, HPS4, HPS5, HPS6, HPSE, HPSE2, HPX, HR, HRAS, HRC, HRH2, HRH3, HRK, HROB, HS2ST1, HS3ST1, HS3ST3B1, HS6ST3, HSBP1, HSCB, HSD11B1L, HSD17B1, HSD17B11, HSD17B12, HSD17B14,
HSD17B4, HSD3B7, HSD52, HSDL2, HSF2, HSF2BP, HSP90AA1, HSP90AB4P, HSP90B1, HSPA13, HSPA14, HSPA1L, HSPA2, HSPA4, HSPA4L, HSPA5, HSPA8, HSPB1, HSPB2, HSPB2-C11orf52, HSPB3, HSPB6, HSPB9, HSPBAP1, HSPBP1,
HSPD1, HSPE1, HSPE1-MOB4, HSPG2, HSPH1, HTATSF1, HTR1A, HTR1B, HTR1E, HTR2C, HTR3A, HTR5A, HTR7, HTR7P1, HTRA2, HTRA4, HUNK, HUS1, HUWE1, HVCN1, HYCC1, HYCC2, HYI, HYKK, HYMAI,
HYOU1, HYPK, IARS1, IARS2, IBA57, IBTK, ICA1, ICA1L, ICAM1, ICAM5, ICE1, ICE2, ID1, ID2, ID4, IDE, IDH1, IDH2, IDH3A, IDH3B, IDH3G, IDI1, IDI2-AS1, IDNK, IDO2,
IDUA, IER2, IER3, IER5, IER5L, IFFO1, IFI27, IFI27L1, IFI30, IFI6, IFIH1, IFIT1, IFIT5, IFITM1, IFITM5, IFNAR1, IFNGR1, IFNGR2, IFT122, IFT140, IFT172, IFT20, IFT38, IFT46, IFT52,
IFT57, IFT74, IFT80, IFT81, IFT88, IFTAP, IGBP1, IGDCC3, IGDCC4, IGF2BP1, IGF2BP3, IGFBP1, IGFBP2, IGFBP3, IGFBP5, IGFBP6, IGFBP7, IGHMBP2, IGSF1, IGSF21, IGSF22, IHH, IK, IKBIP, IKZF2,
IKZF3, IKZF4, IKZF5, IL10RA, IL10RB, IL11RA, IL12A, IL13, IL13RA1, IL15, IL15RA, IL17C, IL17RA, IL17RB, IL17RC, IL17REL, IL18, IL1RAP, IL1RAPL1, IL1RAPL2, IL20RA, IL21, IL23A, IL27RA, IL40,
IL4I1, IL4R, IL6, IL6R, IL6ST, IL7, IL9R, ILDR1, ILDR2, ILF2, ILF3, ILKAP, ILRUN, IMMP1L, IMMP2L, IMMT, IMP4, IMPA2, IMPACT, IMPDH1, IMPDH2, INA, INAFM1, INAVA, INCA1,
INCENP, ING1, ING2, ING3, ING4, ING5, INGX, INHA, INHBB, INHBE, INIP, INKA1, INKA2, INO80, INO80B, INO80B-WBP1, INO80C, INO80D, INPP1, INPP5B, INPP5F, INPP5K, INSIG1, INSIG2, INSM1,
INSM2, INSR, INSYN1, INSYN2A, INSYN2B, INTS10, INTS12, INTS13, INTS15, INTS2, INTS3, INTS4, INTS5, INTS6, INTS6L, INTS7, INTS8, INTS9, INTU, INVS, IP6K1, IP6K2, IPMK, IPO11, IPO13,
IPO4, IPO7, IPO8, IPO9, IPPK, IQCB1, IQCH, IQCK, IQCN, IQGAP2, IQSEC2, IRAG1-AS1, IRAK1, IRAK1BP1, IRAK2, IRAK3, IRAK4, IREB2, IRF1, IRF2BP1, IRF2BP2, IRF2BPL, IRF3, IRF6, IRF7,
IRF8, IRF9, IRGM, IRGQ, IRS2, IRX1, IRX3, IRX4, ISCA1, ISCU, ISG15, ISG20, ISG20L2, ISM1, ISM2, ISOC1, ISOC2, IST1, ISY1, ISY1-RAB43, ITCH, ITFG2, ITGA1, ITGA11, ITGA2,
ITGA2B, ITGA3, ITGA4, ITGA5, ITGA6, ITGA8, ITGAV, ITGB1, ITGB1BP1, ITGB1BP2, ITGB3, ITGB3BP, ITGB4, ITGB5, ITGB7, ITGB8, ITIH5, ITLN1, ITM2A, ITM2B, ITPA, ITPK1, ITPKA, ITPKB, ITPKC,
ITPR1, ITPR2, ITPR3, ITPRID2, ITPRIPL2, ITSN1, ITSN2, IVNS1ABP, IWS1, IZUMO1, JADE1, JADE2, JADE3, JAG2, JAK1, JAK2, JAKMIP1, JAKMIP2, JAM2, JAM3, JARID2, JDP2, JKAMP, JMJD1C, JMJD4,
JMJD6, JMJD7, JMJD7-PLA2G4B, JMY, JOSD1, JOSD2, JPH1, JPH3, JPT1, JPT2, JPX, JRK, JRKL, JUN, JUND, JUP, KANK1, KANK2, KANK3, KANK4, KANSL1L, KANSL2, KANSL3, KARS1, KAT2A,
KAT2B, KAT5, KAT6A, KAT6B, KAT7, KATNA1, KATNAL1, KATNAL2, KATNB1, KATNBL1, KAZALD1, KBTBD13, KBTBD2, KBTBD3, KBTBD4, KBTBD6, KBTBD7, KBTBD8, KCMF1, KCNA1, KCNA2, KCNA3, KCNAB3, KCNB1, KCNB2,
KCNC2, KCNC3, KCND1, KCND2, KCND3, KCNE3, KCNF1, KCNG1, KCNG4, KCNH1, KCNH2, KCNH3, KCNH4, KCNH7, KCNH8, KCNIP1, KCNIP4, KCNJ12, KCNJ2, KCNJ3, KCNJ4, KCNJ5, KCNJ6, KCNK1, KCNK12,
KCNK13, KCNK16, KCNK17, KCNK5, KCNK6, KCNK9, KCNMA1, KCNMB4, KCNN2, KCNN3, KCNQ2, KCNQ3, KCNQ5, KCNRG, KCNS3, KCNT2, KCNV1, KCP, KCTD1, KCTD10, KCTD11, KCTD12, KCTD13, KCTD14, KCTD15,
KCTD16, KCTD17, KCTD2, KCTD20, KCTD21, KCTD3, KCTD5, KCTD6, KCTD7, KCTD8, KCTD9, KDELR1, KDELR2, KDF1, KDM1A, KDM1B, KDM2A, KDM2B, KDM3A, KDM3B, KDM4A, KDM4C, KDM5A, KDM5B, KDM5C,
KDM6A, KDM6B, KDM7A, KDM8, KDR, KDSR, KEAP1, KGD4, KHDC4, KHDRBS1, KHDRBS2, KHDRBS3, KHK, KHSRP, KIAA0232, KIAA0319, KIAA0408, KIAA0513, KIAA0586, KIAA0753, KIAA0825, KIAA0930, KIAA1143, KIAA1191, KIAA1217,
KIAA1328, KIAA1549, KIAA1586, KIAA1671, KIAA1958, KICS2, KIDINS220, KIF11, KIF13A, KIF14, KIF15, KIF17, KIF18A, KIF18B, KIF19, KIF1B, KIF1C, KIF20A, KIF20B, KIF21A, KIF22, KIF23, KIF24, KIF26B, KIF27,
KIF2A, KIF2C, KIF3A, KIF4A, KIF5A, KIF5B, KIF5C, KIF9, KIFAP3, KIFBP, KIFC2, KIFC3, KIN, KIRREL3-AS3, KISS1R, KIT, KITLG, KIZ, KL, KLC1, KLC2, KLF1, KLF10, KLF12, KLF13,
KLF15, KLF2, KLF3, KLF4, KLF5, KLF8, KLF9, KLHDC1, KLHDC10, KLHDC2, KLHDC3, KLHDC4, KLHDC7B, KLHDC8B, KLHDC9, KLHL1, KLHL11, KLHL12, KLHL13, KLHL15, KLHL17, KLHL18, KLHL2, KLHL20, KLHL21,
KLHL22, KLHL23, KLHL24, KLHL25, KLHL27, KLHL28, KLHL29, KLHL3, KLHL32, KLHL33, KLHL4, KLHL41, KLHL42, KLHL7, KLHL8, KLHL9, KLK10, KLK7, KLLN, KLRG2, KMO, KMT2A, KMT2C, KMT2E, KMT5A,
KMT5B, KNCN, KNL1, KNOP1, KNSTRN, KNTC1, KPNA1, KPNA2, KPNA3, KPNA4, KPNA5, KPNA6, KPNB1, KRABD3, KRAS, KRCC1, KREMEN1, KRI1, KRIT1, KRR1, KRT18, KRT18P55, KRT19, KRT19P2, KRT5,
KRT71, KRT73, KRT8, KRT80, KRTAP10-11, KRTAP10-6, KRTAP10-9, KRTAP13-4, KRTAP5-10, KRTCAP2, KRTCAP3, KSR2, KTI12, KTN1, KTN1-AS1, KXD1, KYAT3, L1TD1, L2HGDH, L3HYPDH, L3MBTL2, L3MBTL3, L3MBTL4, LACC1, LACTB,
LACTB2, LAGE3, LALBA, LAMA1, LAMA2, LAMA3, LAMA4, LAMB1, LAMB2, LAMB3, LAMC1, LAMC2, LAMP1, LAMP5, LAMTOR1, LAMTOR2, LAMTOR3, LAMTOR4, LAMTOR5, LANCL1, LANCL2, LAP3, LAPTM4A, LAPTM4B, LAPTM5,
LARP1, LARP1B, LARP4, LARP6, LARP7, LARS1, LARS2, LAS1L, LASP1, LATS1, LATS2, LBH, LBR, LBX1, LCA5, LCA5L, LCAT, LCK, LCLAT1, LCMT1, LCMT2, LCN10, LCN2, LCN8, LCOR,
LCORL, LCTL, LDAF1, LDAH, LDB1, LDB2, LDHA, LDHB, LDLR, LDLRAD3, LDLRAD4, LDOC1, LEFTY1, LEKR1, LELP1, LEMD3, LENEP, LENG1, LENG8, LENG9, LEO1, LEPROTL1, LETM1, LETM2, LETMD1,
LFNG, LGALS12, LGALS3, LGALS8-AS1, LGI2, LGI4, LGMN, LGR4, LGR5, LHB, LHFPL1, LHFPL4, LHFPL5, LHFPL6, LHX2, LHX5, LHX9, LIAS, LIAT1, LIG1, LIG3, LIG4, LIMA1, LIMCH1, LIMD1,
LIMD2, LIME1, LIMK2, LIMS1, LIN28A, LIN28B, LIN37, LIN52, LIN54, LIN7A, LIN9, LINC00092, LINC00111, LINC00160, LINC00173, LINC00200, LINC00229, LINC00235, LINC00265, LINC00310, LINC00311, LINC00313, LINC00323, LINC00324, LINC00339,
LINC00467, LINC00469, LINC00470, LINC00471, LINC00472, LINC00473, LINC00475, LINC00485, LINC00520, LINC00526, LINC00574, LINC00612, LINC00619, LINC00652, LINC00862, LINC01011, LINC01465, LINC01547, LINC01548, LINC01549, LINC01558, LINC01600, LINC01621, LINC01816, LINC02716,
LINC02872, LINC02878, LINC02897, LINC03042, LINGO1, LINS1, LIPA, LIPC, LIPG, LIPM, LIPT1, LIPT2, LITAF, LIX1L, LKAAEAR1, LLGL1, LLGL2, LMAN1, LMAN1L, LMAN2, LMAN2L, LMBR1, LMBR1L, LMBRD1, LMBRD2,
LMCD1, LMNA, LMNB1, LMNB2, LMO4, LMOD1, LMOD3, LMTK1, LMTK2, LMX1A, LMX1B, LNP1, LNPEP, LNPK, LNX2, LOC100126784, LOC100128164, LOC100128239, LOC100128361, LOC100128398, LOC100129027, LOC100129034, LOC100129148, LOC100129361, LOC100129518,
LOC100129617, LOC100129620, LOC100129917, LOC100130093, LOC100130417, LOC100130451, LOC100130691, LOC100130880, LOC100130950, LOC100130987, LOC100130992, LOC100131289, LOC100131496, LOC100131564, LOC100131655, LOC100131691, LOC100132356, LOC100132891, LOC100133286, LOC100133315, LOC100192426, LOC100270746, LOC100270804, LOC100272217, LOC100287015,
LOC100287042, LOC100287944, LOC100288181, LOC100288748, LOC100288842, LOC100288846, LOC100288974, LOC100289230, LOC100289361, LOC100289495, LOC100289511, LOC100294362, LOC100335030, LOC100379224, LOC100499194, LOC100499484, LOC100499489, LOC100505478, LOC100505549, LOC100505622, LOC100505658, LOC100506023, LOC100506083, LOC100506207, LOC100506368,
LOC100506474, LOC100506548, LOC100506746, LOC100506804, LOC100506844, LOC100507053, LOC100507140, LOC100507156, LOC100507194, LOC100507217, LOC100507250, LOC100507373, LOC100507377, LOC100507391, LOC100507462, LOC100507501, LOC100507557, LOC100507564, LOC100507577, LOC100507634, LOC100630918, LOC100652768, LOC113230, LOC145783, LOC145845,
LOC146513, LOC148413, LOC148709, LOC150776, LOC153684, LOC200726, LOC221122, LOC256880, LOC257396, LOC283299, LOC283332, LOC283335, LOC284009, LOC284023, LOC284080, LOC284648, LOC284837, LOC284933, LOC285484, LOC285740, LOC285847, LOC286059, LOC286189, LOC286190, LOC286367,
LOC339529, LOC339593, LOC339807, LOC344967, LOC374443, LOC389247, LOC389332, LOC389705, LOC391322, LOC399815, LOC400548, LOC400927, LOC400940, LOC401463, LOC440028, LOC440117, LOC440600, LOC440700, LOC63930, LOC642236, LOC643339, LOC643542, LOC643770, LOC643923, LOC644145,
LOC644189, LOC644656, LOC644961, LOC645434, LOC645513, LOC646214, LOC646626, LOC646762, LOC646862, LOC646903, LOC646999, LOC647323, LOC648987, LOC652276, LOC653486, LOC727710, LOC728024, LOC728084, LOC728323, LOC728613, LOC728730, LOC728739, LOC728743, LOC728752, LOC729911,
LOC729966, LOC729970, LOC730101, LOC730102, LOC81691, LOC90246, LOH12CR2, LONP1, LONP2, LONRF1, LONRF2, LONRF3, LOX, LOXL1, LOXL2, LOXL3, LOXL4, LPA, LPAR1, LPAR2, LPAR3, LPAR4, LPCAT2, LPCAT3, LPCAT4,
LPGAT1, LPIN1, LPIN2, LPIN3, LPL, LPP, LPP-AS2, LPXN, LRAT, LRBA, LRCH1, LRCH2, LRCH3, LRCH4, LRFN2, LRFN3, LRFN4, LRFN5, LRG1, LRGUK, LRIF1, LRIG2, LRIG3, LRIT1, LRP10,
LRP11, LRP12, LRP1B, LRP2, LRP4, LRP5, LRP6, LRPPRC, LRR1, LRRC1, LRRC10B, LRRC14, LRRC15, LRRC20, LRRC25, LRRC27, LRRC28, LRRC34, LRRC37A3, LRRC3B, LRRC4, LRRC40, LRRC41, LRRC47, LRRC49,
LRRC4C, LRRC56, LRRC57, LRRC58, LRRC59, LRRC61, LRRC71, LRRC73, LRRC75B, LRRC8B, LRRC8C, LRRC8C-DT, LRRC8D, LRRCC1, LRRFIP2, LRRIQ1, LRRIQ3, LRRK2, LRRN1, LRRN4CL, LRRTM1, LRRTM2, LRRTM3, LRRTM4, LRSAM1,
LRTM3, LRTOMT, LRWD1, LSAMP, LSG1, LSM1, LSM10, LSM11, LSM14A, LSM14B, LSM3, LSM4, LSM5, LSM6, LSR, LSS, LTA4H, LTAP1, LTBP3, LTF, LTK, LTN1, LTO1, LTV1, LUC7L

Gene list: CHD7
chromodomain helicase DNA binding protein 7. This gene encodes a protein that contains several helicase family domains. Mutations in this gene have been found in some patients with the CHARGE syndrome. [provided by RefSeq, Jul 2008] (NCBI Entrez Gene Database, 55636)
Link: http://www.ncbi.nlm.nih.gov/gene/55636
